Organism: Sus scrofa
Source: Gene Ontology annotations
Aspect: cellular component
Evidence codes: IPI physical interaction

Genes annotated directly (2):
- ATP4A (ATPase H+/K+ transporting subunit alpha): part of, IPI PMID:23091039
- ATP4B (ATPase H+/K+ transporting subunit beta): part of, IPI PMID:23091039

GO term: potassium:proton exchanging ATPase complex
A protein complex that possesses hydrogen:potassium-exchanging ATPase activity; characterized in animal cells, where it maintains ionic gradients of K+ at the expense of ATP hydrolysis; The complex contains two obligatory subunits, the catalytic alpha subunit and a glycosylated beta subunit; two additional subunits, gamma and channel-inducing factor (CHIF), may also be present.
Identifier: GO:0005889
Synonyms: hydrogen/potassium-exchanging ATPase complex; hydrogen:potassium-exchanging ATPase complex
Parent terms: is a cation-transporting ATPase complex; is a plasma membrane protein complex
